microRNA set: DNA-binding transcription factor activity (GO:0003700)
Species: Rattus norvegicus
Database: miEAA, GO Annotations indirect mature

microRNAs (52):
rno-miR-98-5p, rno-miR-7b, rno-miR-133b-3p, rno-miR-27a-5p, rno-miR-30b-5p, rno-miR-203a-3p, rno-miR-182, rno-miR-290, rno-miR-503-5p, rno-miR-212-3p, rno-miR-1-3p, rno-miR-200a-3p, rno-miR-206-3p, rno-miR-7a-5p, rno-miR-19b-3p, rno-miR-433-3p, rno-miR-21-5p, rno-miR-133a-5p, rno-miR-127-3p, rno-miR-96-5p, rno-miR-103-3p, rno-miR-145-5p, rno-miR-27a-3p, rno-miR-200c-3p, rno-miR-107-3p,
rno-miR-17-5p, rno-miR-363-3p, rno-miR-181a-5p, rno-miR-429, rno-miR-135a-5p, rno-miR-9a-5p, rno-miR-27b-3p, rno-miR-383-5p, rno-miR-31a-5p, rno-let-7a-5p, rno-miR-146b-5p, rno-miR-146a-5p, rno-miR-338-3p, rno-miR-30c-5p, rno-miR-30a-5p, rno-miR-34a-5p, rno-miR-190a-5p, rno-miR-132-3p, rno-miR-29a-3p, rno-miR-101a-3p, rno-miR-23b-5p, rno-miR-93-5p, rno-miR-18a-5p, rno-miR-200b-3p, rno-miR-133a-3p,
rno-miR-208b-3p, rno-miR-124-3p
